Organism: Homo sapiens
Source: Enrichr library Jensen DISEASES Curated 2025
Set type: genes associated with a disease
Resource: http://diseases.jensenlab.org/

Genes (2727):
GSK3B, ZMPSTE24, THBS2, RAD50, APLP1, YAP1, NFKB1, TMEM38B, ADAMTS13, CEP152, PABPN1, DENND1B, MAP3K7, LRSAM1, VPS35, CEP78, C4A, STX17, ITGA6, CERKL, ORAI1, SARS1, DTNA, AIMP1, BNC1,
USB1, IL23R, CAVIN1, F5, PRKN, COL8A2, C14orf39, SNUPN, SLC30A10, GJC2, HEATR3, FAR1, CYP26B1, CIDEC, ANO5, EPS8, REL, SMAD3, BRIP1, AP4E1, TNFRSF11B, B3GALT6, CCT5, PNKD, WHRN,
FANCM, SLC17A8, DRAM2, POMK, OPN1LW, SCNN1G, EFEMP1, FKBP10, A2M, UVSSA, AHSG, MUTYH, ESRP1, PROP1, LIPE, NEFH, NUP188, SGCG, EMILIN1, CCDC141, ABCA7, SNTA1, EXT1, GPSM2, NPHP1,
IL10RA, GDF9, WDR45, MSTN, TMX3, PTCH1, ALG14, VPS4A, PIEZO1, MORC2, TSC2, MARS2, PYCR1, P4HTM, CNTNAP2, SYNE2, MSH6, ERBB3, CPA6, DSC3, MEIS1, LIFR, ENTPD1, DSG2, TUBB4B,
SLC12A2, ITGA2B, ATP5MC3, LHFPL5, FBXO38, GNAT1, ACSL4, ITGA3, MYOF, ELANE, ZNF335, DAB1, CLIC5, MAG, CRIM1, TLR3, LAMA3, MARCHF6, NOTCH4, SMC1A, TP63, GDAP1, IL1RN, GJA3, PRF1,
NHLRC2, ARSA, DCLRE1C, RARS1, MAFB, NCOA3, RNASET2, HRAS, IKZF4, GCLC, GDF5, C12orf57, PRKAG2, HES7, DPH1, GATA4, PAX8, APOA1, IRGM, PTPN3, VIM, HSPD1, CHRNB1, SLC2A9, ABCA12,
VARS1, MYH6, CDK5RAP2, PLA2G7, MECP2, KRT5, AXL, CADM3, TGFB1, CD28, DPM3, DNMBP, COL11A2, GLRB, SEMG1, CTNNB1, SOD1, WDR4, NEK8, SBF2, SNAP25, PLXNB1, HOMER2, SVIL, VPS41,
BEAN1, ABHD16A, MAPT, HEXA, SEMA3D, FCGR2A, CSPP1, ALPK3, PANK4, AADAC, CD96, IL1A, ODAPH, TGFB2, IYD, KRIT1, CDH1, PRKCG, RTN2, GPR179, SEMA3A, EXOC7, PNP, FLNA, EPS8L3,
RRAGD, ITGB3, SLC25A1, CREB3L1, LETM1, C1QA, GNAS, SLC25A46, CNGB1, COL13A1, IL6ST, FEZF1, LAMA4, MLPH, EPRS1, ALDH7A1, FRAS1, PKP2, HNRNPDL, GDAP2, TUFT1, GRM7, TMEM175, FADD, ITPA,
TBC1D32, FBLN5, RBP3, TP53RK, TNFAIP3, ACO2, PHLDB1, EXOSC1, MUC7, DHX37, FANCA, PKD1, SIRT2, HLA-DRB5, MTO1, TGFBR2, SERPINA3, SYT2, PIK3CA, ABCA4, IQCB1, ATL3, B4GALNT1, B4GALT7, KMT2A,
ADAM9, RSAD2, MSR1, SOX9, NHP2, KNG1, GLI2, NIPAL4, EPS8L2, LTK, RGS9, WASHC5, TMEM98, BICD2, MCCC1, ESPN, NEB, IKBKG, RPL21, TNNI3K, EPM2A, MIP, DSG1, KCNK5, IKZF1,
TLL1, LRRK2, KRT17, SMPX, INSR, FGF17, AMHR2, THSD4, MRAP, LAMC1, TOX3, FXN, NFKBIL1, NRG1, VWA8, AGK, AGPAT2, ZNHIT3, SNX14, RGR, KCNJ6, EXOC2, PPP3CA, CASQ2, GJA8,
VSX1, AOPEP, RIMS1, MARVELD2, CFHR5, IRAK3, PTPRD, ZNF469, PRPF31, TMEM240, SLC1A4, RAPSN, TNFRSF11A, KCNA4, PARS2, DHDDS, CC2D2A, TGM6, WNT4, LFNG, TCF12, AP4B1, TNNC1, CD247, CARD14,
ERCC1, F12, CLCN1, ABCC1, PHF6, TECPR2, KCNH5, APC, TRAK1, AVP, PPIP5K2, UBAP1, FAM161A, FLT4, GLIS2, SLC44A1, MAGT1, SACK1H, NRL, CACNA2D1, CPSF3, TNPO3, BCL11B, PLEKHG5, FGF8,
TTN, PREPL, SLC1A3, CALR3, SYNJ1, EEF1A2, PLEC, F7, PEG3, PQBP1, IL6, LRTOMT, GRK1, GSS, FOXO1, FGF12, ENAM, TIMM50, TJP2, MTOR, MYBPC1, CD59, EPG5, XPNPEP3, SALL4,
CA2, ATP8B1, COL12A1, PCDH15, MYO7A, WARS1, SLC4A11, PPARG, SOX3, CDC14A, TSR2, ELAC2, SCN2B, PTGDR, FNBP4, PERP, MEIOB, RARS2, SHQ1, LTBP3, KLHL7, PRDX5, CRADD, HCN1, UBA1,
CRYGB, KY, CLDN14, TUBGCP4, ATP1B1, TM6SF2, SPTLC1, TCTN1, OTX2, NCF4, RPL35, RFWD3, CSTB, TREM2, SCN4B, COL1A2, TRAF3IP2, CHKA, PTPN22, LMO1, FBN1, REPS1, VAC14, BARD1, C2,
RELT, HMX1, CLCN6, LAMC2, DHTKD1, UNC45B, IL2RA, EPO, PRRT2, AK1, KIF11, CEP290, IREB2, CLCNKB, LIPC, TRPC3, ELF3, AIMP2, FUS, LCA5, IL6R, NRAS, SLC6A6, HESX1, GLS,
GRHL2, CPLX1, CYP2U1, FOXC1, CSNK2B, STIM1, SLC5A6, ST3GAL3, TUBB3, TULP1, KDM6A, CHP1, FREM1, PPP5C, ACTA2, POU4F3, SEMA6B, HAX1, NNT, NEK1, PDE6B, RNF213, MFN2, GNAQ, G6PD,
ANG, OXR1, WDR35, RHBDF2, NECAP1, CNTNAP1, COL4A6, HMGB3, AR, RFX5, DKC1, CHN1, KCND3, ACOX1, PRPF6, SLC39A13, CTLA4, EPHA2, USH1C, PPP2R1B, RORA, KIAA0586, PMP22, CAV1, GRXCR2,
PAX6, TRIOBP, KCNE2, DUOX2, ANKRD55, SETD1B, AP4M1, PDCD6IP, YRDC, USH1G, FLG, PRPH, PRDM5, SEMA7A, TMX2, SEPTIN9, VPS37A, LAMB2, STAT1, BMP7, TPO, LMOD3, SH3BP2, GRXCR1, STUB1,
CD151, BTBD9, PDE11A, VRK1, AMH, DNAJC13, PRUNE1, TTC8, DYNC2H1, KRT13, MKS1, FTL, NDP, SMN2, KIF3B, LRPAP1, CACNA1G, ABCD1, CTSC, ULBP3, FLCN, SPG7, GFAP, CCND1, GJB1,
SLC5A5, SPR, CALM3, ARHGAP36, BUB1, DNMT3A, PTEN, FANCC, ABCC6, ERCC8, KBTBD13, TUBGCP2, GRIN2D, PCNT, SLC2A10, ADAMTSL2, COL9A2, CLCN3, MLC1, DRP2, JAG1, MVK, PARK7, IDH3B, PEX1,
GNE, AP5Z1, CRYGD, FITM2, PLCH1, TCTN2, ERAP1, SLC6A3, PKLR, KL, SELE, NUP155, APCDD1, DLX3, SGCA, WDR45B, TRAF6, MAD1L1, KIF1C, ACER3, FGF13, JAK3, CCDC50, CAPN15, POU3F1,
CD46, UFSP2, FBN2, GNPAT, RNF2, ACTN2, SRY, ANKLE2, PIK3R5, PXK, SPTB, VCP, EIF2AK4, RPGRIP1L, PLG, TLR1, ARMC5, DNAJC3, AARS1, ACTG1, TRAF1, MYL4, NKX6-2, RFXAP, COL9A1,
RAB3GAP1, TRPV4, PMP2, C5, ACTB, OSTM1, HLA-DQA2, MTPAP, SLC12A6, IFT80, NDRG1, LOXHD1, DTYMK, SNAI2, PDGFRA, TBC1D24, COL7A1, TRPM3, MPPED2, CEP250, TRMU, MYZAP, FGA, PCNA, OSGEP,
TRAPPC6B, EPB42, RET, GP9, ALDOA, RB1, NR3C1, C3orf52, HLA-B, ENG, UQCRC1, RPS27A, ACTG2, AGRN, RADIL, TINF2, AVPR2, SYCE1, SLC3A1, CHRNE, DPY19L2, CACNA1F, MSX2, ATXN10, DIAPH2,
IRAK1, HNF1B, SMAD6, TOR1A, IFT54, KIF5A, POLG, PIGS, DPH2, HCN4, SLC44A4, DISP1, ZFPM2, CD81, FGB, CALCA, MCM4, KCNA2, MECR, MFGE8, STX1B, KCNC1, FN1, CACNA1B, MIB1,
EFNB1, CHRNB2, NPSR1, CD19, GNRH1, MED11, KRT81, DNAJB6, VHL, CLP1, AGBL5, SLC32A1, GMPPB, DIAPH3, SLC52A2, GABRA2, MYO5A, EWSR1, RAC1, RPS28, YWHAE, PARN, CBLN2, AGBL1, GAN,
SDCCAG8, IGHMBP2, MEFV, NR2E3, TMTC3, TMEM151A, ADRA2A, OTUD6B, POLR3B, KRT4, SCNN1B, DIAPH1, BFSP2, KCNE5, CETP, KRT10, ADAM33, LPAR6, RECQL4, CASP2, DES, MTHFR, ANO3, TANGO2, FOXG1,
CRB1, ASPM, PRX, TRPM4, SLC33A1, UNC80, GPATCH3, CACNA1H, AFF3, PROS1, C9, FYCO1, FOXE1, MICAL1, VPS45, FLVCR1, PUM1, PSEN1, ABCB4, HLA-DQA1, TBL1Y, FZD5, PDK3, TMEM43, RAB5B,
SBF1, KLHL40, ABCB11, CRYBA2, GPD1L, MED27, FSCN2, FBXO28, ATM, ATP2B2, ATP6V1A, BCOR, MPL, KCNJ5, FNDC3B, GRIP1, RIPK1, CTSF, SOX10, SAG, TCF4, IRF8, MET, ANGPT1, GRIN2B,
MLH1, CASP8, SLC52A3, LPIN2, SLC25A22, L1CAM, TBCD, LIMS2, PNKP, DOCK7, THAP1, PMPCB, PCDHA13, APOE, SERPINI1, HFM1, ATIC, NAGLU, RNF43, CCR5, AMMECR1, BRCA1, DSE, SPTAN1, ZNF423,
GATA1, FGFR4, SPP1, HOXB13, NBN, TBP, TGIF1, MMP20, ENOSF1, FARS2, GGPS1, HSPA1B, HLA-G, TWNK, SGCB, POMGNT1, FRRS1L, VWA1, MSH5, CSF3R, TPM1, BCAP31, GSR, GDF6, PIGN,
SLC35B2, PI4KB, KCNK3, PSKH1, DCTN1, CHST14, USP7, DNA2, RPL3L, ASPN, CCR6, CRX, THOC1, PRICKLE3, KRT85, PLP1, ADAMTSL4, SZT2, NLRP1, TGFBI, USP53, SLC39A5, TMEM63C, FZR1, HCCS,
AP2M1, ABCG5, SLC2A1, BAP1, TMC1, TCIRG1, RUNX2, RNF220, HPCA, GCSH, RPL35A, UBQLN2, NAA10, CELF2, PLEKHG2, CEP120, MDH2, GLIS3, NEFL, TENT5A, SETX, SLC12A5, DNASE1L3, MYH3, ATRX,
ADCY1, PEX7, POU6F2, CASP10, SNX10, SERPINB7, ALDH1A3, NAXE, SPATA7, FH, COL4A3, TNNI2, NCAPD2, CARD11, MESP2, FOXP3, OPN1SW, YWHAQ, CLN3, CST3, ARHGEF9, PRDM1, GNAI1, HLA-DQB1, SPTA1,
TRPM7, ETV1, TFG, DLEC1, STK11, AQP2, CHM, GRM6, MATR3, SFTPA2, ADAM22, ARSB, GP6, LIPH, PNPLA1, CDK19, PI4K2A, HMGA2, BAG3, LTA, ITPKC, TSHB, TUBB2B, TBX20, CTC1,
NIPA1, GRIK2, CREBBP, SAMD12, RELN, VWA3B, GNMT, SLC25A13, DGCR8, CHKB, HDAC4, ESRRB, SELENON, CBX2, TTC21B, ELMOD2, AKR1D1, SAMD11, TRNT1, GABRG2, ERF, EYA4, KCNH1, DAGLA, MYOC,
FBXO7, RAD51, KCNC2, ALG13, ALX4, SLC6A5, RAB7A, STX11, CRYAA, MAP2K5, SLC67A1, OPA3, PCDH12, RETREG1, ASCC1, KRT6C, GCNT2, SAA2, SFTPC, GOSR2, PTPRQ, SKI, AMN, CFHR4, ARL13B,
CALR, NBEAL2, GABRA1, LARGE1, FICD, ADGRG1, HMCN1, LRBA, TSEN34, PPIB, RTN4IP1, RHO, PHYH, MS4A1, KITLG, CRYBB2, B9D1, SLC10A7, KISS1, IL11RA, CDON, DLL3, MCM3AP, AK2, NOTCH2,
TCAP, NFKB2, VCAN, CDH23, MGME1, CYP27A1, BSCL2, ELOVL5, TMEM222, BEST1, CUL3, PGK1, MDM2, TP53, PLCB1, MAP2K1, CLDN11, IL21, GRM1, TPM3, IVD, ZEB1, UGP2, PROC, KIFBP,
CEP164, PRPF4, RORB, RUNX1, TDP2, KCNB1, SGCD, CHMP2B, CIZ1, OSBPL2, CDKN1A, TYMS, PITX2, SLC11A1, SYNE4, USP45, GBA2, GPR68, PLD3, DAG1, RALGPS2, LEMD2, CD40LG, VAX1, HEXB,
GPR143, MYH9, SLC45A1, NFKBIA, ADA, NOP56, ORMDL3, SNIP1, NSMF, PACS2, CACNA1A, RAB10, CDHR3, MEOX1, KCNQ1, RDH5, CFL2, HGF, SNRPE, WDFY3, SLC51A, CDHR1, NOS2, VEZF1, CHEK2,
NEUROD2, TPM2, LMOD2, YIPF5, RYR2, CNNM4, ILDR1, IL2RG, PRDM16, AGO1, RPL11, CEP41, NDNF, HTRA1, NF1, AMPD2, MTMR2, SERPINF1, TRIP11, NCF2, TSEN54, PDYN, TPRN, SLC18A3, GP1BB,
GATAD1, RPL27, ACADVL, BIN1, SEMA3C, C1QC, MED12, IL16, GRN, LAMB3, RFC1, CERS3, ST14, SLC7A9, UNC5C, DNAJC5, FGF14, PHOX2A, PMS2, AGTR1, ACVR1, EPAS1, TMEM237, GJB6, USH2A,
HSPB8, DUX4, ATP7A, CXCR4, GJA5, NEMF, ADGRE2, SLC39A14, DSG4, STAT3, DGUOK, TNXB, TMPRSS3, POLR1D, B2M, RPL31, ENPP1, PNPT1, CLRN2, SPAST, KMT2D, C3, GUCA1B, DST, ABHD12,
DMRT1, GBE1, NOTCH2NLC, CFTR, MUC2, GNAL, PCLO, HR, PPP2R3C, RP9, COL1A1, SDHA, ZNF526, SETD1A, GABRB1, TBK1, FNIP1, KCNQ2, CLN5, RDX, CACNB2, CNNM2, TSFM, PRKG1, SH3TC2,
SCN3B, IRF2BPL, ARL6, TARDBP, EZH2, DCN, KRAS, RBMX, SIGMAR1, CACNA2D2, RP1, TNFRSF13C, SDHD, AKAP9, PTPN23, NUP54, CRYGS, ABCA2, SQSTM1, NRROS, NAGA, PSAP, SPG11, GATA6, NPHS2,
GABRD, SEC23B, CIT, XK, FKBP14, RLBP1, TEK, PHACTR1, COA7, ADRA2B, EPHB2, TIAM1, ARFGEF2, PINK1, MAPKBP1, DCLRE1B, HK1, AMFR, PDXK, DRD5, LGI1, REEP6, CRYBA4, CCBE1, SHOX,
TRPM1, ATP11A, MAK, TSPOAP1, ERBB2, POMGNT2, VPS13D, PHF21A, SACS, GREB1L, GABRA3, MTHFS, AHI1, OTOG, EXOSC2, CORIN, MYLK2, ALDH18A1, POMT2, MYO3A, COLQ, RFXANK, SMARCA2, MFRP, SMARCAL1,
GNAO1, ASB10, CDK6, ARX, OTULIN, COL17A1, COL6A2, SPARC, GPR156, CACNA1C, ADA2, SASS6, STXBP1, SRPX2, RPS17, TGFB3, LMNB2, GLI3, CDKL5, NOD2, GET3, SERPINA6, CNGA1, TNFRSF10A, PANK2,
FAM13A, SLC7A14, PROKR2, BLK, EIF2B3, RXYLT1, COPB1, EPHA10, MYOZ2, HEPACAM, PLIN1, TSEN2, SHMT2, UBQLN4, PSEN2, ATXN1, CLCNKA, KCNA5, KAT6B, HLA-DMB, KRT12, CRYAB, DMPK, COL3A1, HIKESHI,
LMNA, ADAM10, RNASEL, SERPINC1, ABCB7, WDR36, CTU2, DEPDC5, SOX18, SERPING1, ARAF, STING1, SCD5, NCDN, SAA1, NALCN, COPB2, MAP3K1, LRP12, WASF1, TAF1, CDKN2A, CLRN1, ARSG, ERCC2,
ANKRD1, CDAN1, ABCA1, KIF20A, RNF13, DLL1, SCAPER, TOE1, MEF2C, FLRT3, BTNL2, SLC12A1, AHR, P3H1, FDXR, HLA-C, SLC35A2, UNC119, ATP1A1, UBA5, UGDH, SMG8, PJVK, KIF1B, RTEL1,
MAF, IL4, TNNT3, SCN1A, APOB, TTLL5, CEACAM16, ALAS2, CNPY3, ALOX12B, TAPBP, ARV1, PRSS56, MCCC2, EDNRA, SLC22A4, TRIM2, B4GAT1, EEF2, PDE6G, ITPR3, TSC1, GALT, PRPS1, GABRB3,
AP1S1, ETV4, MYH11, RRM1, PROK2, PRDM8, DCAF17, HSD3B7, APC2, ADAMTS2, VPS16, HIP1, PITRM1, HGSNAT, SLC18A2, SERPINH1, AARS2, KLF6, PRL, INPP5E, ERLIN2, RPL26, ATP6V0A1, PADI4, P2RX2,
DUOXA2, COQ8A, TRRAP, KCNE3, RAET1L, MAB21L2, KIF12, SPTLC2, CLN8, PTGER4, TRIM32, POLR1C, HLA-A, TRHR, SLC4A2, TGM5, TRAPPC2L, CFHR2, CARF, HLA-DPB1, MCPH1, MMP9, HSD17B10, OPTN, THADA,
MAGED2, SCYL1, TFAP2A, PIGB, LMNB1, NCAPD3, OAS1, CHI3L1, SMPD1, ANXA11, EIF4G1, UMOD, ARID5B, PPP2R2B, FAM20A, QARS1, CHCHD10, AEBP1, MYO5B, KCNK4, FANCB, SPTSSA, PIGF, CRIPT, TP73,
RD3, IL31RA, ACD, EPOR, EXOSC9, EYS, STIL, SLC31A1, EFEMP2, POLR3K, IFT140, TIMP3, UBE2T, CYP2R1, TIA1, COL5A2, RPS27, LAMA1, LDB3, TMTC4, PLEKHM1, ABCB1, PDE6D, CRTAP, MARS1,
TOLLIP, SLURP1, GABBR2, ITGA7, PMPCA, TBXT, PHC1, KDSR, DMXL2, RPL5, TBX5, FBP2, CCDC134, SPRY4, GAL, UFM1, VAPB, FA2H, JAG2, LRP4, SUMF1, CHRNA4, THAP11, KCNH2, CNBP,
WNT10A, ZFP36L1, LRAT, CDSN, CLCN7, TYMP, SURF1, PLPBP, PITX3, WNT1, CAST, POGLUT1, PRDX3, LTF, SPG21, MFAP5, UNC13D, IL2, AQP5, FANCG, CRELD1, ATG5, ARHGEF18, WDR72, KCNT2,
GABRA5, NCF1, COCH, LMOD1, CDC73, PIGH, TBL1X, SPNS2, RDH12, PIGQ, RYR1, CNOT1, ATP11C, CAPRIN1, GDF2, NR1H4, CUX2, TPRKB, ATL1, SEMA3E, HINT1, HMGCR, POLR3A, WDR11, DUSP6,
CAMSAP1, SP7, RAF1, COASY, LACC1, SPINK5, AMELX, CLEC16A, PISD, ZFYVE27, GRIN1, CABP2, KRT86, ANK2, SLC35A3, ROR1, KCNJ1, AKT1, CCDC88C, BET1, ANAPC1, RNF170, SRD5A3, MPV17, ACBD5,
WDR19, ATP6V0C, WARS2, THRA, DNM2, ARHGEF10, PRKDC, TMEM216, DNAJB2, CASP14, PCYT1A, GSDME, STRA6, SEPSECS, KMT2B, KANK2, ERCC4, CD5, SLC26A2, ASPA, PSMC3, MSH4, NSRP1, FGF23, EIF2B2,
DCTN2, PKHD1, BBS2, APP, EIF2AK2, NARS1, COL8A1, COL4A1, CLCN5, KLC2, ERLIN1, KRT9, CRAT, RIPOR2, PDCD1, UBTF, NTRK2, PLS1, CNTN2, GIPC3, CCM2, NOP10, NOS3, SERPINB6, SIX6,
TMEM132E, NUDT2, NFU1, TNFRSF1A, SELENOI, ANOS1, TMIE, RPS19, PSENEN, BMP1, FRK, F2, LIM2, LNPK, IL12B, AIRE, CENPE, IER3IP1, FIGLA, SLC5A7, BDP1, CCN6, SGPL1, DSC2, IGSF1,
PDE6A, SPRED2, CRP, ADSL, NR0B1, KIDINS220, KATNB1, MSRB3, DPP6, DPM1, VPS33B, KCNT1, DPAGT1, RAX, NDC80, LHCGR, GATA3, ALOXE3, PRPH2, WRAP53, FOXE3, FANCD2, IFT172, DENND1A, ELMOD3,
FOXH1, TUBG1, TAB2, PTGIS, PITPNM3, ABHD5, TMEM67, SUOX, GRID2, IL10, XRCC3, HLA-DQB2, SYT14, DEGS1, ZFHX3, DBN1, ERCC6, RBM20, TMEM163, MEF2D, LSP1, SLC24A4, CPLANE1, BANK1, FANCI,
RPE65, ACP4, NUP133, SCN11A, TSPAN12, LITAF, JPH1, RRM2B, MAP2K2, CDK5, F10, MYH7, KRT16, RUBCN, MED25, SNCAIP, CRB2, MCM8, LTBP2, DNAJC19, LHX4, RAB23, LDLRAP1, CYP11B2, MERTK,
SLC4A1, CHMP1A, HPRT1, NR5A1, CCNF, DCDC2, HPDL, SLC26A4, SMOC1, ZIC4, ABCG2, PRICKLE1, KCNJ8, RPL36, KLF1, COL4A4, TBX6, KRT25, F9, TIMM8A, PLN, DDHD2, FOXL2, POLR1A, DAO,
DSP, LGALS7, ATXN7, RARB, HPSE2, ROS1, TSPEAR, SLC34A2, CLPB, CD2, EDNRB, MMP2, ACTA1, ATP1A3, TFAP2B, STX3, PORCN, PRKCD, OPCML, PRNP, PNPO, CYBC1, FLII, SLC26A5, GIGYF2,
CYP7B1, SCN2A, KRT71, KCNQ4, ACBD6, SNCA, ACTC1, GUCY2D, CERS1, PYROXD1, DNAJC6, TMEM138, IL2RB, WDR73, EIF2S3, PTPA, SLC16A12, TCOF1, CAP2, CACNA1E, SASH1, TPI1, SLC7A6OS, NBEA, GIPC1,
CA12, KCND2, KEAP1, HNF1A, IL17RD, LRIT3, EGFR, INPP5K, EBP, IKBKB, NPRL3, DHX38, CYP4V2, LRP5, KDELR2, SUMO4, PI4KA, AGT, NODAL, GSX2, ODAM, PIK3CD, SCN3A, ANKRD11, KRT1,
GCH1, KLHL41, FAT4, SPTBN4, SEC24D, MBP, BRAT1, GHRHR, CYP27B1, GLRA1, PPCS, ALG2, CAPN1, GSN, PTRH2, CALM1, GFPT1, JUP, OPA1, EVC, CHST3, DPP10, DPYD, SFTPA1, CAD,
POU1F1, TDRD7, RPL15, RACGAP1, SP6, SDHB, CYP4F22, TLR4, CCL2, SF3B4, SV2A, NPPA, SUGCT, NAXD, SMN1, PROM1, MACF1, AAGAB, AGTPBP1, EGLN1, IL7R, APOBR, NDUFB11, LSS, HSPB3,
COQ7, RAG1, IRS4, RDH11, KCNC3, TMEM106B, GALK1, RAD51C, SGCE, JAGN1, TRPV3, MSH2, MPZL2, FASLG, CNGB3, CRYBA1, FLNC, RAB28, CPOX, ATXN2, STN1, TECTA, GH1, DCAF8, DENND5A,
ADGRV1, TMEM231, KCNJ2, IL13, NT5C2, KCNA1, ATG7, DNMT1, FGG, ATP6AP1, POPDC3, MSMO1, COL6A1, TOPORS, TNFSF11, ERG, LOX, TMEM107, POF1B, ASAH1, AMER1, SEMA4A, CTSB, GFER, NEDD4L,
IRF4, MCM2, FSHR, GFI1, PKD2, DYSF, SLC24A1, CALCB, ABCB6, YWHAZ, EPB41, CYP19A1, AP4S1, FLNB, SLC6A1, MYL2, HBA1, NLRP3, IFNG, CHD7, ALMS1, SCO2, RAPGEF2, MYPN, KIF1A,
ZNF644, EML1, MBOAT7, NSF, FAS, CCL21, GRIA2, KCNJ13, BSND, MYBPC3, GPR101, FCGR2B, BMPR2, SMARCA4, SHH, PBRM1, TUBA1A, SLC9A1, PDE1C, CHRNA2, ALDH1A2, TNNT1, GUF1, FOLR1, MBTPS2,
SLC38A3, CYBA, HTRA2, STX4, WDR62, INVS, BAG5, PRKCQ, OSMR, VAMP1, ARFGEF1, CUBN, SYCP2L, GAD1, CLCC1, DSTYK, TRAPPC11, FANCF, HSD17B3, ANTXR2, MXI1, SOX2, ASTN2, SFRP4, NOG,
IPO8, GALC, KCNJ10, ARL2, LTBP4, CACNA2D4, MUC5B, FZD6, APTX, BFSP1, FAM111A, CIB2, CTDP1, GJB4, LAMA2, PLOD2, NUP37, APOA4, VPS13A, G6PC3, KARS1, PGM3, PRICKLE2, PPFIBP1, ATP2C1,
SLC19A1, REST, HSF2BP, KRR1, PIGP, IL1R2, PRPF8, SCARB2, MFSD2A, MYO6, ZIC2, KCTD7, TNFSF4, PIGU, DHX16, CFH, PFN1, FZD4, ATP13A2, NOTCH3, TK2, TNFRSF13B, RP1L1, C4B, GAB1,
SMAD4, NARS2, TLR5, ELN, CABP4, SRD5A2, IDH1, XRCC6, RPIA, ALK, TPP1, GRIN2A, FAT1, LIG4, CTNNA1, HS3ST6, RANBP2, TBX22, CACNA1S, SLC9A6, CIITA, PIGT, CLDN9, ERAP2, PCARE,
DSPP, CFDP1, PRKRA, CHD5, AMBN, CEP104, BGN, RPS15A, P4HA2, CPT1C, ECE1, MICA, STAG3, GP1BA, NKX2-1, CYLD, SNX3, PHOX2B, NAPB, LHX3, PDE6C, C1GALT1C1, PRCD, WBP2, CFAP410,
DEAF1, SPTBN2, TCTN3, DNM1, SALL2, BMPR1B, ECHS1, ZNF341, RPS10, TBX18, KISS1R, OCRL, SLC24A3, RBPJ, TRIP4, YEATS2, FCRL4, CRYGC, COL9A3, NYX, PIGK, MYO1F, TXNRD2, C9orf72, EP300,
PYCR2, RPGRIP1, NRTN, CD58, AKAP13, FKTN, BPGM, HSF4, ITPR1, CCDC78, ITM2B, HNRNPA1, TERT, THPO, LPA, FIP1L1, POLG2, POP1, ANK1, SLC25A4, IGSF9B, PTPRC, RPS29, WRN, SMARCAD1,
ANKH, MYD88, SCN4A, ROGDI, PAFAH1B1, HLA-DRB1, TBC1D20, MEGF8, GOT2, CFI, EXT2, MAST3, CRYM, IMPDH1, KCNQ3, MATN3, RPS15, FLI1, MRE11, COG4, CDH3, TET2, GON7, SCN9A, RPGR,
TKFC, GAS2, ZIC1, TLR7, TSBP1, RIT1, SPART, WFS1, IARS2, KIF7, MITF, KRT14, EMD, MYH14, MYO9A, PRDM12, NCAPH, DDHD1, MYO15A, WAS, KLK4, RBP4, NPHP4, COL2A1, SLC13A5,
TRIB1, FGFR1, HKDC1, IL27, CILP, PCDH19, TDP1, RAX2, PDCD10, SLC1A2, KNL1, ARR3, MAP2, HCN2, IL1R1, BRCA2, KRT83, SIK1, ARID1A, ATP6V0A2, BMP15, DNASE1, COL18A1, BRAF, ATP2A1,
SERPINA1, ATP6AP2, TRAPPC2, MC2R, MYLK, ZNF513, RAB39B, CITED2, CLCN2, DPM2, DMD, FGD4, COL10A1, PDGFB, RHOBTB2, KMT2C, NPRL2, SCN8A, UBE2L3, TYK2, CLU, TNC, DOT1L, MYOT, VCL,
ASXL1, ITGB6, RGS9BP, MIF, GJB3, IL1B, FEV, STRC, GLUL, SCAF4, GCKR, HARS1, FRMD7, IMPG1, GBF1, ODC1, EXOC8, CD82, NOBOX, RSPO1, FHL1, EXOSC8, BCKDK, LONP1, GDNF,
BMP4, SLC19A3, TTR, EDN3, WWOX, TGM1, GTPBP3, EIF2B5, TMCO1, MEN1, HS6ST1, SRSF2, KCNN4, TG, CHMP4B, FGFR3, SMCHD1, CTSD, RHAG, YWHAG, IKZF3, P4HB, SNRNP200, PTPN2, REEP2,
CHD2, VPS53, MCF2L, ZNF408, POFUT1, CWF19L1, CACNB4, FKRP, VSX2, TUBA4A, FERMT1, PIGL, NMNAT1, ALS2, COQ4, IGF1R, TOR1AIP1, NHLRC1, ANO10, B3GALNT2, GNAT2, DBH, TGFBR1, CX3CR1, AIFM1,
ABCC9, SLMAP, ATOH7, CD3D, F13B, NEXN, IFITM5, TAGAP, CR2, OFD1, CHAT, CLN6, PIK3C2A, SMARCB1, STAG2, MINAR2, RCAN1, KIF14, SYNE1, RP2, ELP3, RNASEH1, PIGA, SIPA1L3, ACVRL1,
TWIST1, PDZD7, MYL3, AGPS, RAB32, POMP, VPS50, PKHD1L1, FANCL, TSHR, NHS, POC1A, TBCE, ZFYVE26, FOXN1, HLA-DRA, SOX17, GSK3A, NTF4, TAT, ABCC2, PEX6, OTOF, FHOD3, MTM1,
TOP3A, MAP3K8, CEP83, APCS, AIPL1, DOCK9, RAB27A, NEK2, XRCC5, TREX1, KCNE1, FTHL17, ZPR1, RASSF1, CHCHD2, CACNA1D, AP3B2, JRK, GDF3, IGBP1, LAGE3, CEP85L, CYFIP2, PPP1R13L, CALM2,
MYCN, COL5A1, TNFRSF14, SCN1B, GPI, KANK4, ERBB4, TNNI3, IDH3A, SLC12A3, DCC, NUP107, IL17A, DDR2, PRIMPOL, TXN2, ATXN3, CD40, KIAA1549, ITGB4, RASGRP1, CNP, JPH2, NRG3, FILIP1L,
NKX2-5, KCNMA1, ATN1, CTNNA2, RAD51D, C19orf12, KPNA3, PDE6H, SLC26A1, KCNN2, KRT6B, CNGA3, POLR3C, DNAJC30, PNPLA6, EHBP1, GJB2, AKT2, PLA2G6, ATP1A2, KLRK1, TLCD3B, SCLT1, RANGRF, B9D2,
CARD9, THBD, ERCC5, ROBO2, POC1B, SIX1, SYN1, TTBK2, YARS1, F11, IRF5, DHH, PCYT2, TBX21, LRP2, PAX2, TM2D3, CDH2, DGKE, ABCG8, GNB4, PLCG2, RBM28, LOXL1, SOST,
EVC2, VWF, IRF1, POU3F4, MESD, CTNNA3, HACE1, TAP2, SNF8, DYNC1H1, CHRND, EIF2B1, MME, LIPN, NDUFS2, HRG, ACTL6B, AMTN, TNNT2, NGF, SLC22A5, KCNV2, HBB, NPTX1, SNAP29,
MAD2L2, XRCC1, ABCA3, CHGB, SDHC, HSPG2, F13A1, FAT2, CAV3, HFE, KIT, OTOA, CYP1B1, FGGY, JAK2, PLOD1, AMACR, AURKC, SORL1, ANTXR1, SLC41A1, EFHC1, SLC25A19, OAT, MSMB,
WNK1, ARMS2, COMP, CASR, KRT6A, ATG16L1, LMX1A, NRP1, ELP1, COX6A1, GABRB2, IL10RB, TMEM63A, WT1, EGR2, COQ2, NDE1, KIF2A, GNB3, FTO, ANKS6, NPHS1, RRAGC, GUCA1A, NACC1,
FARSB, PAK1, FGFR2, HNRNPU, SIX5, CYBB, ATP2B1, ROM1, TAP1, CFHR3, KLHL24, CSF1R, CFHR1, IDH2, ATP2A2, PRPF3, ZAP70, PNPLA3, GJA1, TECRL, CD164, FMR1, REEP1, LAMB1, XRCC2,
KRT74, POR, CRPPA, ZFYVE19, KIF21A, ATP2B3, VPS13C, UCHL1, C1QB, PLCE1, OPN1MW, DPP9, EMC1, RAG2, TUBB4A, RHOB, SORD, RRP7A, BMPR1A, RPS24, KCTD17, CAPN3, SIX3, SIX2, S1PR2,
APOC3, THG1L, GSTM1, CA4, KRT3, NCSTN, ATP6V1E1, DROSHA, ZEB2, CSRP3, C1S, ACAN, PALB2, IMPG2, AAMP, FREM2, FIG4, HBA2, RPL18, SLX4, TRAPPC10, PPT1, SKOR1, SLC4A4, STAC3,
VPS11, EXPH5, C1R, BTK, SALL1, IBA57, CLDN19, CFB, INF2, NPHP3, DOK7, KIF23, FANCE, PTRHD1, TLE3, SCN5A, RAB3GAP2, PIK3R1, DALRD3, C2CD3, CCNE1, CRYBB1, MAP1B, SPEG, SMAD9,
RIPPLY2, TMPO, IGF2, TNRC6A, ST3GAL5, RS1, FTH1, PWWP3A, POMT1, CHRNA1, EYA1, INS, STAT4, HID1, CNR1, TH, ARL6IP1, GRAP, CCDC88A, NOTCH2NLA, HTT, COL6A3, OTOGL, RPS26, SAMD9L,
EIF2B4, SCGB3A2, TMEM230, USP48, PIP4K2C, NR4A2, ATOH1, CEP135, MKRN3, FSHB, ICOS, HSPB1, MUSK, TENM3, GARS1, RPS7, TNF, MFSD8, EXOSC3, COL11A1, CRYBB3, DIABLO, ITGAM, RSPO4, ELOVL4,
DCX, AFG3L2

Gene list: DISEASE OF ANATOMICAL ENTITY
